Human gammaherpesvirus 4 BARF1 protein (gene: BARF1)
Homo sapiens, Enrichr library Virus-Host PPI P-HIPSTer 2020

Set type: human proteins that interact, or are predicted to interact, with a virus or viral protein
Resource: http://phipster.org/

Genes (251):
BTNL9, SPACA5, KIR2DL1, SLAMF6, LYZL2, ROS1, KAZALD1, DSP, VSTM2L, TREML4, KIR2DS2, SIRPB1, LILRB2, TRBV12-3, CEACAM1, MPZL3, LYZL4, A8MT79, ESAM, SIGLEC15, CD48, ICOS, LAIR2, TARS1, LILRB4,
LYZL1, IGDCC4, LILRA5, LILRB1, MPZ, TMIGD2, CD84, IGSF5, HMCN1, IGSF11, VSIG2, CD244, KIR2DL5A, DSCAM, CD300LG, PTPRF, IL18BP, CD79B, ITGA4, PDCD1LG2, SLAMF8, TREM2, ARRB2, HAPLN4, MYBPC1,
CEACAM16, VSTM5, DSCAML1, TTN, HLA-DQB2, ALPK3, VCP, IGSF9B, MPZL2, MYBPC3, SIGLECL1, CSF1, CD226, MPZL1, MSN, TRBC2, CD8B, TRGV3, HLA-DRB1, ARHGEF4, SRC, CTLA4, UBD, CD300LD, FCAMR,
ADRB2, FCRLA, VSIG1, KIR2DL3, CD200R1, CD274, PDGFRL, CRTAM, KIR2DS1, MILR1, JAM2, HHLA2, SIRPB2, GRB2, CD1C, HLA-A, VCAM1, SIGLEC6, HLA-DRB3, CHL1, KIR2DS4, TIMD4, SLAMF9, FLT1, TARM1,
STAT1, SCN4B, ATM, PTCRA, LRRC24, SIGLEC9, CD200, NEXN, SDK2, RIMBP3B, IGSF21, IL1R2, STAT3, OBSCN, TMIGD1, HSPG2, CD300E, NCR2, TREML2, CEACAM6, TRB, CEACAM21, NCAN, IGSF3, HLA-DRB4,
FCMR, CNTN6, ADGRA2, SQSTM1, PRNP, MYBPC2, ICAM2, CD300A, ELAVL1, CD4, VPREB3, MICA, HEPACAM, ICAM1, NEDD8, IL1RAPL1, FCGR1BP, KALRN, VSTM4, IGSF9, FGFR4, CD80, HMCN2, TRDC, CD200R1L,
EZR, IZUMO1, LSAMP, INSRR, VSTM2B, CSNK2A1, B2M, RIMBP3, IGSF8, CD8A, SIRPD, TRA, CDK2, MYBPHL, MGMT, ILDR1, PALLD, SUMO2, BTNL10P, ROR2, CADM2, PXDNL, TRGC2, HLA-C, NRG2,
JAM3, HLA-E, IGFBP7, ICOSLG, KIR3DS1, SMAD3, Q6P2N6, CD300C, VSIG10, HLA-DMA, CD83, SLAMF7, VSIG8, PSG2, MUSK, BTN3A2, TAPBP, NPTN, TRIM28, HLA-H, KIR3DL1, CLMP, NCR1, RAET1G, TP53,
ALPK2, LY9, CEACAM4, CXADR, PSMD4, SCN3B, CKS1B, ZNF185, IGFN1, PTPRU, HLA-B, TERF2, SEMA3D, HAVCR1, LY6G6F, IL40, UNC5A, TERF1, HAPLN2, MERTK, VSTM1, FN1, EGFR, IGF1R, TAPBPL,
ADAMTSL1, HLA-G, PSG11, TRGC1, UBC, EP300, KIR2DL2, PILRB, LILRB5, PFAS, SCN2B, GPA33, CADM4, UNC5C, APP, ESR1, NECTIN4, SUMO1, CEACAM19, MXRA8, HLA-DRA, CEACAM18, MOG, KIR2DL5B, CNTN5,
STMN4
